apoptosome
Gallus gallus, Gene Ontology annotations

A multisubunit protein complex involved in the signaling phase of the apoptotic process. In mammals it is typically composed of seven Apaf-1 subunits bound to cytochrome c and caspase-9. A similar complex to promote apoptosis is formed from homologous gene products in other eukaryotic organisms.

Identifier: GO:0043293
Parent terms: is a protein-containing complex; part of cytosol
Aspect: cellular component
Evidence codes: IDA direct assay; IEA electronic annotation

Genes annotated directly (3):
- CYCS (cytochrome c, somatic): colocalizes with, IDA PMID:12220121
- A0A8V0ZGA5: part of, IEA
- APAF1 (apoptotic peptidase activating factor 1): part of, IEA
